# asthma

Organism: Homo sapiens
Source: Enrichr library OMIM Disease
Set type: genes associated with a disease
Resource: http://www.omim.org/downloads

Genes (23):
- ADRB2 (adrenoceptor beta 2)
- ALOX5 (arachidonate 5-lipoxygenase)
- ASRT3 (Asthma-related traits, susceptibility to, 3)
- ASRT4 (Asthma-related traits, susceptibility to, 4)
- ASRT6 (Asthma-related traits, susceptibility to, 6)
- CCL11 (C-C motif chemokine ligand 11)
- CHI3L1 (chitinase 3 like 1)
- HLA-G (major histocompatibility complex, class I, G)
- HNMT (histamine N-methyltransferase)
- IGES (immunoglobulin E concentration, serum)
- IL12B (interleukin 12B)
- IL13 (interleukin 13)
- IRAK3 (interleukin 1 receptor associated kinase 3)
- MUC7 (mucin 7, secreted)
- NPSR1 (neuropeptide S receptor 1)
- PHF11 (PHD finger protein 11)
- PLA2G7 (phospholipase A2 group VII)
- PTGDR (prostaglandin D2 receptor)
- PTGER2 (prostaglandin E receptor 2)
- SCGB1A1 (secretoglobin family 1A member 1)
- SCGB3A2 (secretoglobin family 3A member 2)
- TBX21 (T-box transcription factor 21)
- TNF (tumor necrosis factor)
